Organism: Mus musculus
Source: RegNetwork

Targets (7):
Rtn2, Hs3st2, Fxyd7, Uck2, Mon2, Rbfox2, Tcf7l2

Regulator: mmu-miR-99b-3p
